Rap1gap2
Mus musculus, miEAA, miRTarBase mature

microRNAs (3):
mmu-miR-425-5p, mmu-miR-149-5p, mmu-miR-34b-5p
